# regulation of artery morphogenesis (GO:1905651)

Organism: Homo sapiens
Source: miEAA, GO Annotations mature

microRNAs (1):
- hsa-miR-153-3p
